Organism: Homo sapiens
Source: Harmonizome dataset Pathway Commons Protein-Protein Interactions
Set type: interacting protein
Association: protein-protein associations from low-throughput or high-throughput protein-protein interaction data
Measurement: association by data aggregation

Genes (9):
ATN1 H3-4 H3C15 H3C2 ING5 RUNX1 RUNX2 SUMO1 UBC

Gene list: KAT6B
K(lysine) acetyltransferase 6B. The protein encoded by this gene is a histone acetyltransferase and component of the MOZ/MORF protein complex. In addition to its acetyltransferase activity, the encoded protein has transcriptional activation activity in its N-terminal end and transcriptional repression activity in its C-terminal end. This protein is necessary for RUNX2-dependent transcriptional activation and could be involved in brain development. Mutations have been found in patients with genitopatellar syndrome. A translocation of this gene and the CREBBP gene results in acute myeloid leukemias. Three transcript variants encoding different isoforms have been found for this gene. [provided by RefSeq, Mar 2012] (NCBI Entrez Gene Database, 23522)
Link: http://www.ncbi.nlm.nih.gov/gene/23522
